# myofibrillar myopathy 8

Organism: Danio rerio
Source: Alliance of Genome Resources disease annotations
Evidence codes: IEA electronic annotation

A myofibrillar myopathy that is characterized by childhood onset of slowly progressive proximal muscle weakness and atrophy resulting in increased falls, gait problems, and difficulty running or climbing stairs, and has material basis in autosomal recessive inheritance of homozygous or compound heterozygous mutation in the PYROXD1 gene on chromosome 12p12.

Associated genes (1):
- pyroxd1 (pyridine nucleotide-disulphide oxidoreductase domain 1): implicated via orthology, IEA based on PYROXD1 (Hsa)

Identifier: DOID:0080308
Synonyms: MFM8; PYROXD1-RELATED CONDITION
Parent terms: is a autosomal recessive disease; is a myofibrillar myopathy
